Organism: Homo sapiens
Source: Harmonizome dataset WikiPathways Pathways 2024
Set type: pathway
Association: protein-pathway associations from curated pathways
Measurement: association by literature curation

Genes (27):
ASAH1, CERK, CERS1, CERS2, CERS3, CERS4, CERS6, DEGS1, DEGS2, GBA1, GBA2, KDSR, PLPP1, PLPP2, PLPP3, SGMS1, SGMS2, SGPL1, SGPP1, SGPP2, SMPD1, SPHK1, SPHK2, SPTLC1, SPTLC2,
UGCG, UGT8

Gene list: Sphingolipid metabolism overview
Link: https://www.wikipathways.org/pathways/WP4725.html
